Organism: Homo sapiens
Source: DSigDB
Evidence: approved drug, PubChem bioassay activity

Targets (26):
- ADRA1D (adrenoceptor alpha 1D): IC50 0.114 uM
- ADRA2B (adrenoceptor alpha 2B): IC50 2.966 uM
- ADRB1 (adrenoceptor beta 1): IC50 1.944 uM
- ADRB2 (adrenoceptor beta 2): IC50 1.517 uM
- CA1 (carbonic anhydrase 1): Ki 1.92 uM
- CA12 (carbonic anhydrase 12): Ki 4.35 uM
- CA13 (carbonic anhydrase 13): Ki 9.53 uM
- CA14 (carbonic anhydrase 14): Ki 12.02 uM
- CA2 (carbonic anhydrase 2): Ki 0.48 uM
- CA3 (carbonic anhydrase 3): Ki 7.4 uM
- CA4 (carbonic anhydrase 4): Ki 8.98 uM
- CA5A (carbonic anhydrase 5A): Ki 0.73 uM
- CA5B (carbonic anhydrase 5B): Ki 0.89 uM
- CA6 (carbonic anhydrase 6): Ki 9.47 uM
- CA7 (carbonic anhydrase 7): Ki 4.3 uM
- CA9 (carbonic anhydrase 9): Ki 9.82 uM
- DRD1 (dopamine receptor D1): Potency 3.2643 uM
- DRD3 (dopamine receptor D3): IC50 4.985 uM
- EGFR (epidermal growth factor receptor): IC50 5.551 uM
- FYN (FYN proto-oncogene, Src family tyrosine kinase): IC50 3.975 uM
- LCK (LCK proto-oncogene, Src family tyrosine kinase): IC50 5.519 uM
- SIGMAR1 (sigma receptor chaperone 1): IC50 2.518 uM
- SLC6A2 (solute carrier family 6 member 2): IC50 0.383 uM
- SLC6A3 (solute carrier family 6 member 3): IC50 0.155 uM
- SLC6A4 (solute carrier family 6 member 4): IC50 1.895 uM
- TDP1 (tyrosyl-DNA phosphodiesterase 1): Potency 14.9631 uM; Potency 26.6086 uM

Compound: dobutamine
